Compounds and their targets, Probes & Drugs
Organism: Homo sapiens

PD181999: SRD5A2 (biochemical pActivity 6.88)
PD182012: SRD5A2 (biochemical pActivity 6.92)
PD181795: SRD5A2 (biochemical pActivity 7.28; cellular pActivity 8.3)
PD178034: SRD5A2 (biochemical pActivity 7.35)
PD178037: SRD5A2 (biochemical pActivity 7.57); SRD5A1 (biochemical pActivity 5.84)
PD181796: SRD5A2 (biochemical pActivity 7.64)
finasteride: SRD5A2 (biochemical pActivity 7.84)
PD178747: SRD5A2 (biochemical pActivity 8.3)
PD217799: SRD5A2 (cellular pActivity 8.0)
TUROSTERIDE: SRD5A2 (inhibitor; biochemical pActivity 7.26); SRD5A1 (inhibitor)
EPRISTERIDE: SRD5A2 (inhibitor; biochemical pActivity 9.22); SRD5A1 (inhibitor; biochemical pActivity 5.8; cellular pActivity 5.96)
Nicodicosapent: SREBF2 (cellular pActivity 4.77)
PD232494: SREBF2 (cellular pActivity 5.01)
FGH10019: SREBF2 (cellular pActivity 6.08); SREBF1 (cellular pActivity 6.16)
PD042601: SRN (biochemical pActivity 4.2); RNASE1 (biochemical pActivity 4.1)
ZINC959121: SRPK1 (biochemical pActivity 5.33)
SRPIN803: SRPK1 (biochemical pActivity 5.62); SRPK2 (biochemical pActivity 6.69)
SPHINX: SRPK1 (biochemical pActivity 6.36)
SPHINX scaffold, 3: SRPK1 (biochemical pActivity 7.26); KCNH2 (biochemical pActivity 7.44)
PMID15925511C13: SRPK1 (inhibitor; biochemical pActivity 7.4); RPS6KB2 (biochemical pActivity 7.4)
MSC1186: SRPK1 (inhibitor; biochemical pActivity 8.52; cellular pActivity 7.18); SRPK2 (inhibitor; biochemical pActivity 7.1; cellular pActivity 6.83); SRPK3 (inhibitor; biochemical pActivity 9.23; cellular pActivity 7.55)
MSC2705360A: SRPK3 (biochemical pActivity 5.46; cellular pActivity 5.0)
Tartronic acid: SRR (biochemical pActivity 4.03)
MALONIC ACID: SRR (biochemical pActivity 4.48; cellular pActivity 4.2); LDHA (cellular pActivity 2.3); RPIB (covalent)
Beta-Hydroxyaspartic Acid: SRR (biochemical pActivity 4.96); F10 (inhibitor)
PD140112: SRTA (biochemical pActivity 4.16)
Isovitexin: SRTA (biochemical pActivity 4.17)
PD216877: SRTA (biochemical pActivity 4.3)
DEOXYTOPSENTIN: SRTA (biochemical pActivity 4.32)
PD137690: SRTA (biochemical pActivity 4.5)
SITOGLUSIDE: SRTA (biochemical pActivity 4.5); POLB (biochemical pActivity 4.58)
PD137694: SRTA (biochemical pActivity 5.33)
ALKANNIN: SRTA (biochemical pActivity 5.87); PKM (biochemical pActivity 6.05); COPS5 (cellular pActivity 6.34)
PD140113: SRTA (covalent)
PD140114: SRTA (covalent)
PD140115: SRTA (covalent)
PD140119: SRTA (covalent)
PD140121: SRTA (covalent)
PD140122: SRTA (covalent)
PD140120: SRTA (covalent; biochemical pActivity 4.18)
